Organism: Mus musculus
Source: MSigDB 2026.2.Mm, Mammalian Phenotype Ontology

Members (47):
- Brd2 (bromodomain containing 2)
- Traf6 (TNF receptor-associated factor 6)
- Setd5 (SET domain containing 5)
- Casz1 (castor zinc finger 1)
- Psph (phosphoserine phosphatase)
- Pcbp2 (poly(rC) binding protein 2)
- Arhgap31 (Rho GTPase activating protein 31)
- Morc2a (microrchidia 2A)
- Tent5c (terminal nucleotidyltransferase 5C)
- Xpnpep1 (X-prolyl aminopeptidase (aminopeptidase P) 1, soluble)
- Crim1 (cysteine rich transmembrane BMP regulator 1)
- Unk (unkempt family zinc finger)
- Adamts3 (ADAM metallopeptidase with thrombospondin type 1 motif 3)
- Baiap2 (brain-specific angiogenesis inhibitor 1-associated protein 2)
- 4933434E20Rik
- Cir1
- Atp11a (ATPase, class VI, type 11A)
- Rpgrip1l (Rpgrip1-like)
- Ehbp1l1 (EH domain binding protein 1-like 1)
- Myo9a (myosin IXa)
- Npat (nuclear protein in the AT region)
- Prmt7 (protein arginine N-methyltransferase 7)
- Polb (polymerase (DNA directed), beta)
- Cfap53 (cilia and flagella associated protein 53)
- Cyfip2 (cytoplasmic FMR1 interacting protein 2)
- Slc20a2 (solute carrier family 20, member 2)
- Tulp4 (TUB like protein 4)
- Actn4 (actinin alpha 4)
- Col4a2 (collagen, type IV, alpha 2)
- Hmgxb3 (HMG box domain containing 3)
- Mybphl (myosin binding protein H-like)
- Coro1c (coronin, actin binding protein 1C)
- Nsun2 (NOL1/NOP2/Sun domain family member 2)
- Chtop (chromatin target of PRMT1)
- Arid2 (AT-rich interaction domain 2)
- Sh3pxd2a (SH3 and PX domains 2A)
- Slc13a4 (solute carrier family 13 (sodium/sulfate symporters), member 4)
- Kifbp (kinesin family binding protein)
- H13 (histocompatibility 13)
- Gm5544 (predicted gene 5544)
- Pbx1 (pre B cell leukemia homeobox 1)
- Pdzk1 (PDZ domain containing 1)
- B9d2 (B9 protein domain 2)
- Trim45 (tripartite motif-containing 45)
- Ssr2 (signal sequence receptor, beta)
- Smg9 (SMG9 nonsense mediated mRNA decay factor)
- Atg16l1 (autophagy related 16 like 1)

Gene list: MP_SUBCUTANEOUS_EDEMA
accumulation of watery or serous fluid in the subcutaneous region below the skin
Exact source: MP:0013848
